Organism: Homo sapiens
Source: Harmonizome dataset GeneSigDB Published Gene Signatures
Set type: PubMedID
Association: gene-PubMedID associations by PubMedID of publication reporting gene signature
Measurement: association by data aggregation

Genes (23):
KCNQ1 AUTS2 HPN ADA PPP1R1B HMGCS2 ZC4H2 MMP1 GPC1 ADCY9 TUBB2B IGFBP7 EDN2 SYT13 ZNF573 GRB10 IGFBP2 MYADM BAMBI SOX8 ZNF91 CXCR4 ASCL2

Gene set: 20460542-Table2
Study: PMID:20460542
Link: http://genesigdb.org/genesigdb/signaturedetail.jsp?signatureId=20460542-Table2
